Organism: Mus musculus
Source: Alliance of Genome Resources disease annotations
Evidence codes: TAS traceable author statement

Associated genes (1):
- Lrp1 (low density lipoprotein receptor-related protein 1): implicated, TAS (Lrp1<b2b1554Clo>)

Disease: omphalocele
A physical disorder characterized by a defect in the development of the abdominal wall muscles, resulting in the intestines, liver and other organs to remain outside of the abdomen in a sac.
Identifier: DOID:0060327
Synonyms: exomphalos; omphalocoele
Parent terms: is a physical disorder; is a Anatomical Pathological Conditions
